# tyrosinemia

Organism: Rattus norvegicus
Source: Rat Genome Database disease ontology annotations
Evidence codes: ISO sequence orthology

An amino acid metabolic disorder that involves impaired break down of the amino acid tyrosine.

Genes annotated directly (5):
- Hpd (4-hydroxyphenylpyruvate dioxygenase): ISO from CTD; ISO from ClinVar PMID:32581362
- Pura (purine rich element binding protein A): ISO from ClinVar PMID:25741868
- Als2 (alsin Rho guanine nucleotide exchange factor ALS2): ISO from ClinVar PMID:32581362
- Tat (tyrosine aminotransferase): ISO from CTD; ISO from ClinVar PMID:16574453 | susceptibility, ISO PMID:1357662
- Fah (fumarylacetoacetate hydrolase): ISO PMID:11209059; ISO from ClinVar PMID:11278491; ISO from CTD PMID:12899938

Further genes annotated to more specific terms (2):
Fah<em10Dlli-/->, Fah<em15Dlli-/->

Identifier: DOID:9275
Synonyms: FAH deficiency; fumarylacetoacetase deficiencies; fumarylacetoacetase deficiency; fumarylacetoacetase deficiency disease; fumarylacetoacetase deficiency diseases; Hereditary Tyrosinemia
Parent terms: is a Metabolic Brain Diseases, Inborn; is a amino acid metabolic disorder
Child terms with annotated genes: tyrosinemia type II (1); tyrosinemia type I (3); tyrosinemia type III (1); hawkinsinuria (1)
